Organism: Danio rerio
Source: ZFIN single-gene phenotypes, by affected structure or process
Aspect: biological process

Genes whose perturbation gives this phenotype (2):
- mfsd2aa (MFSD2 lysolipid transporter A, lysophospholipid a): (disrupted) mfsd2aa<hm37/hm37> ZDB-PUB-190821-6
- wt1a (WT1 transcription factor a): (decreased process quality) wt1a<zf3845/zf3845> (AB/TU) ZDB-PUB-220129-3

Phenotype: regulation of blood-brain barrier permeability
Any process that modulates blood-brain barrier permeability, the quality of the blood-brain barrier that allows for a controlled passage of substances (e.g. macromolecules, small molecules, ions) into and out of the brain.
Identifier: GO:1905603
Synonyms: regulation of BBB permeability; regulation of blood/brain barrier permeability
Parent terms: is a regulation of vascular permeability; part of maintenance of blood-brain barrier
